BCKDHA
Homo sapiens, miEAA, NPInter mature

microRNAs (7):
- hsa-miR-1539
- hsa-miR-193b-3p
- hsa-miR-3184-5p
- hsa-miR-328-3p
- hsa-miR-423-3p
- hsa-miR-455-3p
- hsa-miR-554
